Structure: raphe nucleus
Species: Danio rerio
Database: Alliance of Genome Resources curated wild-type expression
Description: Ventral hindbrain nuclei just caudal to the interpeduncular nucleus.
Identifier: ZFA:0001429
Synonyms: median raphe nucleus
Parent terms: is a hindbrain nucleus; part of midline column
Child terms with annotated genes: inferior raphe nucleus (12); superior raphe nucleus (26)
Aspect: zebrafish anatomy

Genes expressed here (19):
- pth2rb (parathyroid hormone 2 receptor b): (Larval:Day 6, RNA in situ) PMID:41406966
- ucn3l (urocortin 3, like): (Hatching:Long-pec, RNA in situ) PMID:20533356; (Larval:Protruding-mouth, RNA in situ) PMID:20533356
- rxfp3.3b (relaxin family peptide receptor 3.3b): (Larval:Day 4, RNA in situ) PMID:25384467; (Larval:Protruding-mouth, RNA in situ) PMID:25384467
- ddc (dopa decarboxylase): (Pharyngula:Prim-25, RNA in situ) PMID:23940784; (Larval:Protruding-mouth, RNA in situ) PMID:23940784; 1 more
- gch1 (GTP cyclohydrolase 1): (Hatching:Long-pec, RNA in situ) PMID:34876467
- pth3r (parathyroid hormone 3 receptor): (Larval:Day 6, RNA in situ) PMID:41406966
- pth1r (parathyroid hormone 1 receptor): (Larval:Day 6, RNA in situ) PMID:41406966
- tph2 (tryptophan hydroxylase 2 (tryptophan 5-monooxygenase)): (Hatching:Long-pec, RNA in situ) PMID:31310794; (Hatching:Long-pec, RT-PCR) PMID:26538650; 8 more
- gfap (glial fibrillary acidic protein): (Adult, immunohistochemistry) PMID:32631936
- cdnf (cerebral dopamine neurotrophic factor): (Juvenile:Days 30-44, RNA in situ) PMID:32631936
- lmx1a (LIM homeobox transcription factor 1, alpha): (Hatching:Long-pec, RNA in situ) PMID:23942840; (Larval:Protruding-mouth, RNA in situ) PMID:23942840
- slc18a2 (solute carrier family 18 member 2): (Hatching:Long-pec, RNA in situ) PMID:18164283
- htr1aa (5-hydroxytryptamine receptor 1A a): (Larval:Protruding-mouth, RNA in situ) PMID:18839395
- tph1b (tryptophan hydroxylase 1b): (Larval:Protruding-mouth, RNA in situ) PMID:25478689
- oprd1b (opioid receptor, delta 1b): (Adult, RNA in situ) PMID:17170080
- txnb (thioredoxin b): (Hatching:Long-pec, RNA in situ) PMID:31310794
- oprk1 (opioid receptor, kappa 1): (Adult, RNA in situ) PMID:16842913
- slc6a4a (solute carrier family 6 member 4a): (Larval:Protruding-mouth, RNA in situ) PMID:30765816; (Adult, RNA in situ) PMID:34881779
- maoa (monoamine oxidase a): (Adult, RNA in situ) PMID:16917825

Further genes annotated to more specific terms (24):
grm3 htr5aa adgrl3.1 htr1b lmx1al pcdh19 fev slc2a3a lmx1ba creb1a valopa lmx1bb dre-mir-153a crhbp kiss1ra htr1d valopb septin12 gnrh3 nos1 htr1ab prok2 tac1 mir219.1
